Organism: Homo sapiens
Source: ChEA3 tissue library, circulatory
Content: genes co-expressed with the factor in samples of this tissue

Co-expressed genes (299):
BMPR1AP1, MCF2L, GALNT17, KCNQ1, CPEB4, KLHL31, SRL, CSPG4P12, ACTN2, NPY6RP, MYBPC3, TRIM54, PDE7A, POPDC1, DNM1P51, RYR2, RNF150, CTNND2, IGSF9B, OBSCN, COBL, ACTC1, RP11-56H7.2, RBPMS2, MYH7,
GLP1R, AKAP13, MPPED2, CSRP3, RP11-119H12.3, QKI, LPL, HIPK3, FHIP1A, SMPX, MYO18B, MESTP1, WNK1, CTNNA3, ST8SIA5, TRIM63, USP2, SORBS1, NRAP, EGLN3, FABP3, KIF1A, NEBL, RNF115, GLP2R,
ADPRHL1, ZNF106, CDK18, ESRRG, CASZ1, LARGE1, CERS6, MYL2, SOX10, DCUN1D2, NMRK2, F8, HEYL, PDE4DIP, PPARGC1A, MICAL3, STRN, TRIM55, PIP5K1B, PPP1R3A, ENPEP, CHRNA2, HIPK2, KLF9, TNNT2,
PLCL2, DES, MTND1P21, PALM2AKAP2, NDRG2, HSPB7, KIF21A, CACNA1C, ATP8A2P2, LRRTM2, ZNRF2, PRKAA2, DPP3P2, RPL7L1P10, LONRF2, ARHGAP5, RHEBP3, APOBEC2, SLC5A1, RP11-26C10.1, RP11-108A14.2, ARHGAP26, C5orf47, RAB21, RBFOX1,
CRYAB, DPY19L2P1, RETREG1, NANOGP4, RP11-18B3.2, CYP2J2, RP11-317F20.2, EDNRB, TCAP, SLC9C1, CKMT2, PDZD2, MYPN, ACOT11, TTN, TCL1A, FAM151A, MB, JPH1, RP11-315D13.1, PLN, PKP2, KRT8P24, ABCC9, C8orf34,
MYOZ2, UBR3, CYSLTR2, MSI2, POPDC2, SORBS2, EGF, CASQ2, TNNT3, MUC20, ABCC5, RP11-453N18.1, TLL2, FNIP2, ADAM32, RP11-30P21.2, SLC8A1, DPY19L2, STOX2, SPTB, ATP2A2, ABRA, MYOT, CBFA2T3, RPS20P22,
ITGA9, TMEM116, PDK4, PPARGC1B, INPP4B, WNK2, NDUFB5P1, PPM1L, MLIP, PRSS42P, COX6A2, GPR17, FILIP1, DMD, NR2C2, C10orf71, NEURL1B, CCDC83, DIP2C-AS1, DPY19L2P2, PPTC7, APOLD1, RP11-482L11.1, KLHL24, AKAP19,
RRAGD, RP11-157K17.5, UGT1A7, STYXL2, SMG1, YBX2, PRSS44P, SLC27A6, BCO2, CMYA5, RP11-8L18.3, RP11-1060J15.3, SEMA6A, CBLB, SZT2, PLIN5, PPP1R9A, ASB4, DLG2, RP11-203L2.3, ATP1A2, UNC45B, CH17-472G23.4, TLCD4, HRC,
PDLIM5, KLHL40, RP3-449O17.1, IFNW1, AF121897.4, AACSP1, L3MBTL4, PCDHA4, MYOM3, TMOD1, VPS13D, PCDH9, ZBTB16, HSPE1P13, CFL1P1, CD180, REDIC1, ZNF529, AC024560.3, EPPIN, KBTBD12, RP1-37M3.8, ALPK3, CLMN, RP4-533D7.3,
FXYD2, MITF, AC007618.3, RP11-415I12.2, RP11-693N9.1, MEF2A, CSPG4P11, OPHN1, RP11-174O3.3, ZNF442, TRAPPC3L, RP11-882I15.1, RP11-8L18.2, AL137164.1, TAC4, ADGB, OTUD1, CLIC5, C9orf72, KCNJ8, CYP46A1, CYB5R5, CTD-2183H9.7, LDB3, AP002962.1,
SLCO5A1, ARHGAP10, PGAP1, KCNJ13, MYL3, TNS1, NHLRC2, TBX20, SPARCL1, PGAM2, EFCAB5, AFF4, SMCO1, MARK3, KCNIP2, RHOQ, SMIM9, ADCY5, ADRB3, NXNL2, SCN5A, USP37, ATP10B, RP5-1021I20.4, TPH2,
ANO5, SYNM, PROX1, CDKL5, TPO, RP11-2H8.4, SLC25A4, PLCXD3, CPEB3, AAK1, PFKFB2, RP11-539G18.1, MYOM1, SLC25A27, UBAP1L, RGSL1, TRDN, ZNF154, SLC2A4, STK33, GTF2IP7, FAM135A, GARNL3, ZNF91

Transcription factor: ZNF750 (zinc finger protein 750)
